FER (FER tyrosine kinase)
Homo sapiens, KEA3, PIPs library

Content: binding partners predicted by PIPs

Interacting proteins (43):
GRB2, GRB10, ITK, SHC3, PDPK1, PTPN2, PDGFRA, ERBB3, STAT6, SLA2, IQGAP2, STAT1, INSL3, SYK, ACTR3, ABL2, PTK2B, MET, ABL1, STAT5B, MYF5, SRC, MATK, ITPKA, PTPN6,
APC, SH2B3, FYN, SOCS3, PDGFRB, CALM2, TESK1, STAT5A, CAMKK1, ERBB2, RET, RASA1, RELA, GHR, IQGAP1, DLG1, ZAP70, STAT3
